GO term: monoatomic cation transmembrane transporter activity
Species: Candida parapsilosis CDC317
Database: Gene Ontology annotations
Description: Enables the transfer of cation from one side of a membrane to the other.
Identifier: GO:0008324
Synonyms: transmembrane cation transporter activity
Parent terms: is a monoatomic ion transmembrane transporter activity
Child terms with annotated genes: monoatomic cation channel activity (6); proton transmembrane transporter activity (33); solute:monoatomic cation symporter activity (1); ATPase-coupled monoatomic cation transmembrane transporter activity (14); metal ion transmembrane transporter activity (23)
Aspect: molecular function
Evidence codes: IEA electronic annotation

Genes annotated directly: enables, IEA (7):
- CPAR2_501340 (metal cation transporter)
- TRK1 (Trk1p)
- VCX1 (Vcx1p)
- CPAR2_212100 (Zn(2+) transporter)
- CPAR2_108090 (uncharacterized protein)
- CPAR2_200240 (uncharacterized protein)
- CPAR2_204940 (uncharacterized protein)

Further genes annotated to more specific terms (62):
PHM7, CPAR2_210500, CPAR2_101870, FLC2, atp9, CPAR2_402770, CPAR2_806720, CUP5, CPAR2_209670, FTH2, FESUR1, STV1, ENA2, CPAR2_212080, nad3, atp6, CPAR2_803810, cox1, ATP7, CPAR2_206320, CPAR2_200690, ALI1, CPAR2_600020, VMA7, cox3,
CPAR2_600210, FTH1, CPAR2_803500, cytb, VMA13, CRP1, CPAR2_802240, CPAR2_806710, ZRT1, CPAR2_805630, VMA5, ZRT2, CPAR2_212610, nad4, NDH51, CPAR2_503090, ATP20, VMA10, SPO75, ATP4, CPAR2_203490, VMA11, SMF3, cox2, HAK1,
ATP18, FTR1, CapafMp11, CPAR2_407780, MRS2, SMF12, nad5, MNR2, CPAR2_202660, ALR1, atp8, VMA4
